Erythroblast, Fetal liver
Mus musculus, CellMarker 2.0

Cell Ontology: CL:0000765
Papers: Comparative analysis of cell lineage differentiation during hepatogenesis in humans and mice at the single-cell transcriptome level. Cell research 2020 (PMID 32690901)
Tissue: Fetal liver
Condition: normal

Marker genes (1):
- Tfrc (transferrin receptor): reported as CD71; experiment (PMID 32690901)
